TSSK6 (Homo sapiens): relations recorded in MSigDB transcription factor motif sets

TSSK6 has its expression controlled by AHR; E4F1; JUN; LEF1; NF1; NRF1; SP1.